riok-2
Caenorhabditis elegans, WormEnrichr library GO Biological Process 2018

Set type: genes annotated to a Gene Ontology biological process

Genes (28):
- lin-61 (Protein lin-61)
- eff-1 (Protein kinase domain-containing protein)
- let-711 (CCR4-NOT transcription complex subunit let-711)
- ref-2 (Zinc finger transcription factor ref-2)
- natc-1 (Protein MAK10 homolog)
- alg-2 (Protein argonaute-1)
- fos-1 (Transcription factor fos-1)
- mdt-15 (Mediator of RNA polymerase II transcription subunit 15)
- gld-3 (Defective in germ line development protein 3)
- pkc-1 (Protein kinase C;Protein kinase C-like 1B)
- ncr-1 (NPC intracellular cholesterol transporter 1 homolog 1)
- sir-2.1 (NAD-dependent protein deacetylase sir-2.1)
- mcd-1 (Modifier of cell death)
- rsks-1 (Ribosomal protein S6 kinase beta)
- unc-17 (Vesicular acetylcholine transporter unc-17)
- sem-5 (Sex muscle abnormal protein 5)
- hsd-1 (3beta-hydroxysteroid dehydrogenase/Delta(5)-Delta(4) isomerase 1)
- mtm-6 (Phosphatidylinositol-3,5-bisphosphate 3-phosphatase MTMR6;phosphatidylinositol-3,5-bisphosphate 3-phosphatase)
- cgt-3 (Ceramide glucosyltransferase 3)
- ncr-2 (NPC intracellular cholesterol transporter 1 homolog 2)
- ins-17 (Insulin-like peptide 17)
- bec-1 (Beclin homolog)
- snb-1 (Synaptobrevin-1)
- alg-1 (Protein argonaute-1)
- natc-2 (N-terminal methionine N(alpha)-acetyltransferase NatC)
- let-60 (Ras protein let-60)
- lin-15A (Protein lin-15A)
- cgt-1 (Ceramide glucosyltransferase 1)
